Gene set: LINC01470
Species: Homo sapiens
Database: Enrichr library lncHUB lncRNA Co-Expression
Set type: genes whose expression correlates most with the named gene across public RNA-seq samples
Resource: https://amp.pharm.mssm.edu/lnchub/

Genes (100):
- ACOD1 (aconitate decarboxylase 1)
- ADAM21 (ADAM metallopeptidase domain 21)
- ANO4 (anoctamin 4)
- ARL1 (ARF like GTPase 1)
- ARSK (arylsulfatase family member K)
- ATP6V1G1 (ATPase H+ transporting V1 subunit G1)
- BNIP3 (BCL2 interacting protein 3)
- BOLL (boule RNA binding protein)
- CCDC194 (coiled-coil domain containing 194)
- CCNG1 (cyclin G1)
- CENPN (centromere protein N)
- CFAP58 (cilia and flagella associated protein 58)
- CHIC1 (cysteine rich hydrophobic domain 1)
- CLVS2 (clavesin 2)
- CMPK2 (cytidine/uridine monophosphate kinase 2)
- COMMD10 (COMM domain containing 10)
- CPEB2 (cytoplasmic polyadenylation element binding protein 2)
- CRADD (CARD and death domain containing adaptor protein)
- DDX60 (DExD/H-box helicase 60)
- DEFB113 (defensin beta 113)
- DEFB114 (defensin beta 114)
- ETFBKMT (electron transfer flavoprotein subunit beta lysine methyltransferase)
- FAM114A2 (family with sequence similarity 114 member A2)
- FAM186A (family with sequence similarity 186 member A)
- FAS (Fas cell surface death receptor)
- FGF5 (fibroblast growth factor 5)
- GBE1 (1,4-alpha-glucan branching enzyme 1)
- GLRA1 (glycine receptor alpha 1)
- GNPDA2 (glucosamine-6-phosphate deaminase 2)
- GPX8 (glutathione peroxidase 8 (putative))
- GYS1 (glycogen synthase 1)
- H2AC18 (H2A clustered histone 18)
- H2AC19 (H2A clustered histone 19)
- H2BC4 (H2B clustered histone 4)
- HAS2 (hyaluronan synthase 2)
- HEMK2 (HemK methyltransferase 2, ETF1 glutamine and histone H4 lysine)
- HERC6 (HECT and RLD domain containing E3 ubiquitin protein ligase family member 6)
- HOXD8 (homeobox D8)
- IFI6 (interferon alpha inducible protein 6)
- IFIT1 (interferon induced protein with tetratricopeptide repeats 1)
- ISG15 (ISG15 ubiquitin like modifier)
- KCNA4 (potassium voltage-gated channel subfamily A member 4)
- KIAA1191 (KIAA1191)
- LMBRD2 (LMBR1 domain containing 2)
- MAGEB18 (MAGE family member B18)
- MAGEB3 (MAGE family member B3)
- MAP9 (microtubule associated protein 9)
- MDFIC2 (MyoD family inhibitor domain containing 2)
- MOCS2 (molybdenum cofactor synthesis 2)
- NKX2-6 (NK2 homeobox 6)
- NME5 (NME/NM23 family member 5)
- NOS1 (nitric oxide synthase 1)
- NTSR1 (neurotensin receptor 1)
- OCRL (OCRL inositol polyphosphate-5-phosphatase)
- OR10D3 (olfactory receptor family 10 subfamily D member 3)
- OR2M4 (olfactory receptor family 2 subfamily M member 4)
- OR8D2 (olfactory receptor family 8 subfamily D member 2)
- PAK5 (p21 (RAC1) activated kinase 5)
- PCDHB1 (protocadherin beta 1)
- PCDHB13 (protocadherin beta 13)
- PCDHB16 (protocadherin beta 16)
- PCDHB5 (protocadherin beta 5)
- PLA2G4C (phospholipase A2 group IVC)
- PRDM9 (PR/SET domain 9)
- PRY (PTPN13 like Y-linked)
- PRY2 (PTPN13 like Y-linked 2)
- PRYP3 (PTPN13 like Y-linked pseudogene 3)
- RESP18 (regulated endocrine specific protein 18)
- RFC1 (replication factor C subunit 1)
- RFPL4A (ret finger protein like 4A)
- RFPL4AL1 (ret finger protein like 4A like 1)
- RILPL1 (Rab interacting lysosomal protein like 1)
- RIMOC1 (RAB7A interacting MON1-CCZ1 complex subunit 1)
- RIPPLY1 (ripply transcriptional repressor 1)
- RNF14 (ring finger protein 14)
- RNLS (renalase, FAD dependent amine oxidase)
- RSAD2 (radical S-adenosyl methionine domain containing 2)
- SKIC3 (SKI3 subunit of superkiller complex)
- SLC41A3 (solute carrier family 41 member 3)
- SMARCA1 (SNF2 related chromatin remodeling ATPase 1)
- SMIM10L2B (small integral membrane protein 10 like 2B)
- SPANXN1 (SPANX family member N1)
- SPANXN4 (SPANX family member N4)
- SPEF2 (sperm flagellar and cilia associated 2)
- SPIB (Spi-B transcription factor)
- SPINK13 (serine peptidase inhibitor Kazal type 13)
- SPOCK1 (SPARC (osteonectin), cwcv and kazal like domains proteoglycan 1)
- TBC1D19 (TBC1 domain family member 19)
- TCTN1 (tectonic family member 1)
- TERT (telomerase reverse transcriptase)
- TMEM158 (transmembrane protein 158)
- TRAM1L1 (translocation associated membrane protein 1 like 1)
- TRAPPC13 (trafficking protein particle complex subunit 13)
- TSPYL2 (TSPY like 2)
- TTC33 (tetratricopeptide repeat domain 33)
- TTC7B (tetratricopeptide repeat domain 7B)
- TXNDC8 (thioredoxin domain containing 8)
- UNC5D (unc-5 netrin receptor D)
- XCR1 (X-C motif chemokine receptor 1)
- ZC3H11D (zinc finger CCCH-type containing 11D)
